ciliary plasm
Homo sapiens, miEAA, miRPathDB GO Cellular component mature

microRNAs (2):
hsa-miR-133b, hsa-miR-671-3p
